sinoatrial node development
Homo sapiens, Harmonizome dataset GO Biological Process Annotations 2023

The process whose specific outcome is the progression of the sinoatrial (SA) node over time, from its formation to the mature structure. The SA node is part of the cardiac conduction system that controls the timing of heart muscle contraction. It relays electrical signals to the AV node. (Gene Ontology, GO_0003163)

Link: http://amigo.geneontology.org/amigo/term/GO_0003163
Set type: biological process
Association: gene-biological process associations from curated gene annotations
Measurement: association by literature curation

Genes (8):
- TBX18 (T-box transcription factor 18)
- SHOX2 (SHOX homeobox 2)
- CACNA1G (calcium voltage-gated channel subunit alpha1 G)
- GJB6 (gap junction protein beta 6)
- TBX5 (T-box transcription factor 5)
- MESP1 (mesoderm posterior bHLH transcription factor 1)
- HCN4 (hyperpolarization activated cyclic nucleotide gated potassium channel 4)
- BMP4 (bone morphogenetic protein 4)
